DNA-templated transcription initiation
Gallus gallus, Gene Ontology annotations

The initial step of transcription, consisting of the assembly of the RNA polymerase preinitiation complex (PIC) at a gene promoter, as well as the formation of the first few bonds of the RNA transcript. Transcription initiation includes abortive initiation events, which occur when the first few nucleotides are repeatedly synthesized and then released, and ends when promoter clearance takes place.

Identifier: GO:0006352
Synonyms: DNA-dependent RNA polymerase complex assembly at promoter; DNA-dependent transcription, initiation; DNA-templated transcription, initiation; initiation of DNA-dependent transcription; initiation of transcription, DNA-dependent
Parent terms: is a RNA biosynthetic process; part of DNA-templated transcription
Child terms with annotated genes: transcription initiation at RNA polymerase I promoter (9); transcription initiation at RNA polymerase II promoter (81); transcription initiation at RNA polymerase III promoter (18); transcription initiation at mitochondrial promoter (4); transcription preinitiation complex assembly (25)
Aspect: biological process
Evidence codes: IBA biological aspect of ancestor; IEA electronic annotation

Genes annotated directly: involved in, IEA (17):
TAF4B GTF2B TAF4 POLR2D TWISTNB SMARCA5 TAF1 BRF2 RSF1 TAF7 TAF12 TAF9 A0A8V0XW40 CRCP NCOA6 TAF10 POLR3H

Genes annotated directly: involved in, IEA; IBA (4):
- BRF1 (BRF1, RNA polymerase III transcription initiation factor 90 kDa subunit)
- TBP (TATA-box binding protein)
- TBPL1 (TATA-box binding protein like 1)
- TBPL2 (TATA-box binding protein like 2)

Further genes annotated to more specific terms (98):
POLR2L, ESR1, CCNH, N6AMT1, ATF2, BRD7, SGF29, A0A8V0X885, TFB2M, LOC428778, RRN3, ASH2L, UBTF, CDK7, NOC2L, LOC121111906, GTF2H2, GTF2H5, A0A8V0X772, ARID5B, NFKBIZ, INTS9, GLYR1, DR1, GTF3C6,
SMARCB1, VWA9, MNAT1, GTF3C1, ELOB, WBP2, TET2, GTF2H3, POLR2F, TAF2, PHF2, GTF2A1, POLR3E, INTS10, TAF1B, PPP2CA, TFAM, POLR3A, GTF2A1L, GTF2E1, KMT2A, PRMT3, INTS15, POLR1E, KDM5A,
TFB1M, INTS4, ATAD2B, INTS5, POLR1D, EP300, GTF3C5, TAF11, OGG1, POLR3F, AICDA, INTS11, SMARCA4, GTF2A2, GTF3C2, TAF3, INTS1, VPS72, POLR2C, GTF2H1, INTS7, TET1, A0A8V0ZKV7, GTF2E2, MAZ,
ERCC3, BDP1, TAF8, INTS3, RBM14, PTRF, SNAPC5, POLRMT, TAF1C, GTF3C3, INTS6, INTS12, KAT7, RBX1, APOBEC2, INTS2, POLR2I, POLR3B, PPP2CB, POLR1C, GTF2F2, ATAD2, POLR2E
